GTF2IRD1 (GTF2I repeat domain containing 1)
Homo sapiens, ChEA3 tissue library, brain

Content: genes co-expressed with the factor in samples of this tissue

Co-expressed genes (300):
KLF2P3, CTB-23I7.3, AL356053.1, TXNDC9, ERVV-1, PDZPH1P, APOBEC2, CENPVL1, RP11-141O19.1, RP11-147I3.1, SAMD5, HCG22, IFT88, KPNB1, TUBB, CEP170P1, RP11-384K6.6, NLRP2B, FAAP24, FER1L4, CBLB, SPNS1, ST8SIA2, NONO, RP1-76C18.1,
DEFB108B, SPC24, IGSF9, NARF, HTR2B, PHF20, ZNF618, NREP, MNAT1, BNIP3P28, PZP, ZNF251, PLEKHG2, DEFB121, EFNA2, AC009313.2, RPL3, NLRP2, RP11-857B24.2, ARL17B, RP11-231P20.6, SCUBE1, H3P6, GS1-124K5.10, PLIN5,
VANGL2, AGAP9, CRMP1, SSR2, GRM6, ATP5F1AP10, TUBA1A, RHEX, EFCAB3, ACTG1, NXNL2, TBX19, DCAF7, RPL35AP31, TM9SF1, DCHS1, RP11-599J14.2, MAGED4, ARID1A, FNBP1L, VASH1, NINL, ESCO2, DSG4, TIA1,
ARHGEF10, OR7E149P, COL4A5, AC092638.2, CPNE1, LDHC, RNPEP, MAGED4B, NANOG, DLG5, PHF21B, GPC2, RP11-206L10.2, ZDHHC13, EEF1A1P13, EEF1A1, REXO1L1P, PROSER3, ZBTB8B, PTPN7, RP11-566K19.12, LDHAL6A, IL19, LBH, SLC30A2,
PAPOLG, SBK1, GIPR, CALHM5, SLC7A5P2, GSDMA, DCC, NYNRIN, PSMB6, DPF2, FDFT1, CACNA1H, EEF1G, CLEC4M, HARS2, TXK, LPAR2, GALR1, TMEM154, ESPL1, CHRNB4, ZNF532, DELEC1, ACLY, OR7D2,
TMEM236, CCNL2, SFRP1, SPN, WSB1, AC006042.8, AUTS2, DPYSL5, RP11-820K3.3, SRSF6, GPR4, KCNE1, TPI1, C2CD4A, FHDC1, TNFSF14, ZNF785, BMS1P2, F2RL3, IGF2BP2, ADNP, DMRTA2, RP11-286N22.8, AP006285.1, AP006285.2,
TNIP3, RP11-15G8.1, LRRD1, BNIPL, HDAC2, LGSN, GLG1, AC109829.2, SEMA5B, ZNF320, SLFN12L, ZNF793, POU2F3, PINLYP, AC090154.1, RP11-428G5.7, CTCFL, AL137860.1, PXDN, QRICH1, USHBP1, FLT3LG, FBN3, RP5-1000K24.2, CABP4,
PLPPR3, SLC15A1, TEKT2, TRIM73, MAGED1, CFP, RP1L1, CATIP, CREB5, RP11-29O13.1, STRA6, CEP89, PDE5A, EP300, CASP2, JPT1, KCNK6, CALHM1, PROM2, HECTD3, THSD4, CCL28, RPS11, HMGA2, NBPF10,
GSE1, AC066615.1, S1PR3, TRA2A, RNF223, EEF1A1P5, UVSSA, CTF1, SLC16A5, TTC28, FAT4, C1orf167, KIF22, LMBR1L, PNLIPRP1, CPXM1, P3H1, PLXNA3, PDE4C, CYP1A2, OTX2, GUSB, ATP6V0D2, SLC29A4, CCDC38,
CSNK1A1, OR7E117P, CEP41, GTF2IP20, EEF1A1P14, ATAT1, FAR2P1, SKIDA1, ARID3B, ERBB2, NIBAN3, FOXG1, TLCD2, TMEM40, HSD17B2, HRH4, DPYSL3, KIAA1549, TMPRSS12, PPP6R3, HSP90AA1, KIF7, KDM5B, OTX1, RPS17P1,
CASP14, IGF1R, PSMB5, TCTN2, FOXM1, ILF3, EIF1AD, RBM6, APOBEC3G, FER1L5, CASP10, RP11-467J12.4, LTBP4, ZNF286A, CERS5, RPAP1, CD300LG, TMEM105, DUOX2, GOLGA2P7, GGT6, TCF23, AC016142.1, AC104981.1, AL133335.1,
XDH, MEIOC, THRAP3, SLC12A3, MX2, NT5DC2, ERV3-1, ZFHX4, FBXO48, GLI3, HNRNPA0, ACTG1P9, MTF2, TMPRSS13, ZFP42, MN1, HEATR4, SINHCAF, ERGIC3, CEP95, ADAMTS7, KIR3DX1, PLEKHG6, ZNF716, HYAL4
